Gene list: Diarrhea
Species: Homo sapiens
Database: Harmonizome dataset CTD Gene-Disease Associations
Description: A gastrointestinal system disease described as the condition of having frequent loose or liquid bowel movements. Acute diarrhea is a common cause of death in developing countries and the second most common cause of infant deaths worldwide. The loss of fluids through diarrhea can cause severe dehydration which is one cause of death in diarrhea sufferers. Along with water, sufferers also lose dangerous amounts of important salts, electrolytes, and other nutrients. There are at least four types of diarrhea: secretory diarrhea, osmotic diarrhea, motility-related diarrhea, and inflammatory diarrhea. (Human Disease Ontology, DOID_13250)
Link: http://ctdbase.org/detail.go?type=disease&acc=MESH:D003967
Set type: disease
Association: gene-disease associations by manual literature curation
Measurement: association by literature curation

Genes (1686):
PYY IL1A GUCY2C CD14 IFNA2 IL1RN LTF CSF3 MYO5B CASP3 TNF BCL2 BAX IL1B IL6 CYP3A4 VEGFA CASP8 ABCB1 TP53 CDKN1A AKT1 MAPK3 MAPK1 CCL2
MPO CASP9 SLC22A2 BCL2L1 IFNG RELA PTGS2 FAS JUN CXCL8 PARP1 CAT TGFB1 ABCC2 ABCB11 MYC CCND1 TYMS RB1 FOS CASP7 NOS2 ICAM1 NFKBIA BIRC5
NFKB1 H2AX GSTP1 MAPK8 VCAM1 PCNA IL10 DDIT3 CDK2 EGFR IL2 MCL1 XIAP EGR1 STAT3 ABCC3 NR3C1 EDN1 CCNB1 CYP1A2 GSK3B CDKN1B CYCS ABCC1 GADD45A
CCNA2 HMOX1 ABCG2 SOD2 SERPINE1 IL4 FASLG ALB MAPK14 BID TIMP1 MMP9 CYP1A1 CDK1 NFE2L2 NPPA AGT CCND2 CCNE1 BTG2 ABCC4 EGF PRL TOP2A COL1A1
THBS1 TNFRSF10B F3 NPPB CTNNB1 MMP2 IGF1 HSPA5 CYP2C9 MDM2 BAK1 EIF4EBP1 EPO NUPR1 CXCL1 TYMP KCNH2 SPP1 DPYD CCND3 BAD CYP2D6 CDH1 ATF3 FGF2
CTSL BBC3 NQO1 PPARG MKI67 ERBB2 E2F1 NR1I2 BIRC2 ALDH1A1 CCL5 UBE2C TNFSF10 BIRC3 MMP3 CLU ACTA2 HIF1A SGK1 IGFBP1 ASNS HMGCS1 ATF4 RRM2 PLAT
CD44 APP CXCL10 GCLC HRAS SLC2A3 TAGLN MAPK9 CCNG2 INS SLC2A1 DUSP1 CCN2 SP1 CDK4 S100A9 CFLAR CSF2 CCNB2 RPS6 IGF1R UGT1A1 BDNF S100A8 SOD1
CP CRYAB POMC SLC22A8 NOS3 CDKN2A SCD REN DHFR FASN MAPT MGMT CEBPA HSPB1 CYP2C19 CYP3A5 SLC22A7 FHL1 LEP STAT1 LHB CDC25A SRXN1 VIM MTOR
DDIT4 CASP2 CEBPB CALR SERPINH1 RPS6KB1 CYP1B1 SLC22A1 AIFM1 PRC1 STMN1 TNFSF9 SRGN TAC1 GDF15 LCN2 CCNG1 CHEK1 CXCL2 ID2 ATM SLC6A4 CCN1 KRT8 ERBB3
TNFRSF1A CCL3 COL3A1 EDNRB NPY INSIG1 CITED2 GSTM1 INHBE FSHB HPGD ACHE CASP6 MARCKS WIPI1 MMP1 CDKN1C MBP MAD2L1 HSPA1A PPARA APEX1 FCGR2B S100P FKBP5
TRIB3 CTSB GJA1 TRIM2 FDFT1 BCL2L11 STIP1 TFPI SLC19A1 ASS1 CRH IGFBP5 PRNP PPARD FOSL1 PKP2 GCLM IER5 CXCL12 PPP1R1B BNIP3 KIT RGS2 CASP1 IL12B
FN1 PKLR RAD51 ZEB1 TAP1 HSD11B2 PTEN CDKN2C XBP1 ANXA2 SLC29A1 KRT18 TK1 CCNE2 MYH7 IGFBP3 GADD45B SLC22A6 CREB1 GPX1 TNFRSF10A PMAIP1 GAMT ANXA4 KLF6
DIABLO LOX TIMP2 UCP2 ANXA1 SERPINE2 TNNI3 HERPUD1 SQSTM1 CES2 SPON1 KLF4 FYN TOP1 MAP2K1 COL1A2 IL2RA CD9 MAOA PHYH EP300 TH ARG1 LPL NPHS1
NRP1 GAPDH ECI1 BSCL2 VCAN SAT1 CDC20 IL12A BTG3 TRAF2 SDC1 HGF RAC1 VGF IL6R KDR APOB ABCA1 FABP1 GSR PIR ISG15 CTH KRT19 SLC7A11
ABCB4 TFAP2A CYP2C8 IER3 VLDLR CALCA RGS4 AVP DNMT1 IRS1 SRC HMGCR CDKN3 UBC MYB GADD45G NR0B2 CTSD AKR1C3 GSK3A STAR NGF CREBBP S100A4 MT-CO2
TFPI2 HSP90AA1 NME1 SMAD2 PDE4B HSPA8 AXL BRCA1 CDK5 CREM HMGB2 PECAM1 PLCB1 FOXO1 JUNB STC2 VDR ARL6IP5 CD36 TAT POR IL5 IGFBP4 BCAT1 RBL1
PLA2G4A ARG2 NOX4 ABL1 GPNMB TLR4 MMP13 IKBKB NAMPT PCK1 TIMP3 MT1A RAF1 MAP1LC3B SLC12A3 CYBA LAMC2 HADH CYBB PTTG1 AR CYP2B6 CSF1 ACACA MSH2
CPT1A RGS16 NR1I3 HMGCS2 MTUS1 SLC31A1 MTHFD2 DRD2 TXNRD1 PTGES H4C3 BUB1B KPNA2 FADD HPCAL1 FBLN1 TMEM97 CRP NPHS2 SERPINB2 EGR2 SLC3A2 CALB1 FANCG TCF7L2
RANBP1 PLK1 CYP27A1 ATP1A1 OSBPL10 PPP1R15A CST3 ENC1 CHEK2 GPX3 PRKCD EPCAM HSPA1B PDIA4 CYP11A1 GEM LCK HSP90B1 IL18 SMAD7 LMNB1 CDK7 ESR1 F2 ERCC1
MAP3K1 AREG ATF2 PTMA HPN SNCA RFC3 RUNX1 XDH CXCR4 AGR2 PRKCB CD55 MSMO1 ITGB1 NIBAN1 SKP2 TFRC ATP7A XRCC5 AURKA DKK1 HAVCR1 TP53I3 ATF5
ADM ID3 CKS2 TGFA AURKB CAV1 UPP1 NUSAP1 PRKCA RAMP1 PRLR PIGA TF BUB1 ERN1 CASP4 COCH NUDT4 MAP2K2 AQP3 UCHL1 SLC22A3 TXN CYP2E1 SLC7A5
NR3C2 LYZ IFITM1 ANGPTL4 TXNIP CTSH KIF20A DHCR24 TJP1 SLC16A6 SPARC SLC22A5 TNC UGT2B7 COL18A1 SFN TGFB2 OPRM1 APOA1 SULT1A1 SERPINA3 DEPP1 LMCD1 NINJ1 OPRK1
NEDD9 PDGFRB HBEGF CCR5 ATP5PO CCS CNR1 BTG1 HSD11B1 WEE1 CPE HMGA2 TSC2 GNAI2 PTPRC ATP2A2 G0S2 TSC22D3 RIPK2 AK3 RUNX3 CDC6 ADD3 ALDOA EMP1
BNIP3L RAD50 MGP HSPD1 SREBF1 BMAL1 STAT6 CA2 KLF5 ADAMTS1 ITPR1 DBH ZFP36L1 MME CMBL EIF4E MEF2D UQCRFS1 SMAD3 UGT2B17 LMNA MCM6 TMPO CD68 BCL3
RELN SLC1A4 ARHGDIB ADIPOQ SLC20A1 ODC1 UGT1A6 KNG1 NR5A2 COL6A1 THY1 MUC1 NOTCH1 CCL11 HSPE1 COL4A2 S100A11 ECHS1 DUSP6 COL4A1 SLC31A2 EMP3 RRAS2 PHLDA3 PHLDA2
HMGB1 EEF1A1 ALAS1 FLT1 GJB1 NBN GPAT3 PALLD CEACAM1 ADAM19 MAP3K12 KLK3 CASP12 PDIA3 ECH1 MCM4 PMP22 TTK ANP32A TP53INP1 OAT BLM BAG3 PSAT1 CD38
TAX1BP3 MLLT11 HSPA4L ALAD SDC2 BMP4 CYP7A1 CHN1 DCN CFTR LY6E ALDH2 SLC27A5 GALM MACF1 APOBEC3C TMSB4X RRM2B OPRD1 PTX3 AKAP12 G6PD SLC47A1 PAK2 SLC12A1
CFI PLAU G6PC1 ME1 FOLR1 RBL2 KIFC1 IGFBP7 UNG BUB3 MAGED1 GSTA4 NDRG1 HSF1 ACKR3 LGALS3 FDXR CFD ACAT2 SELL GBP2 IGFBP2 AGPAT4 CEBPD SST
GLRX SESN1 CD74 TGFBR2 RPA1 CSE1L FGB HDAC1 CKB MT2A LITAF ADRB2 PROC IRAK1 SRM IL7 TFF3 ENO1 TFF1 EPHX1 TUBB TUBB3 TNFSF11 CCL4 MT1E
DKK3 DMAC2L ATP5F1D EI24 TCF3 DPYSL3 PCOLCE CGREF1 ORM1 KIF2C NCOA3 HTR3A KRAS LDLR ADCY7 IMPDH2 FAM171A1 NFATC3 MAP2 S100A10 PRKCZ GSTM3 TNFRSF11B MALAT1 NDC80
APAF1 HTR2A GPX2 IFRD1 LSS FADS1 DNAJB9 NR1H3 PCK2 SLC1A1 ARC ACTB EMP2 PERP DLC1 RARA PTK2 MCM2 MAPKAPK2 PSAP TMSB10 ASAH1 SLC39A8 C1QA XRCC1
PLA2G2A GPT UCP1 C3 HSD17B2 C1S AKT2 CAPN2 IFI44 SFXN1 TGFBR3 CD4 GPSM2 IL23A PLK3 DUSP10 MVP HTRA1 SLC40A1 EIF2AK3 JAK2 ANXA5 ABCC5 CDH2 A2M
STK4 TERT LTBP2 PCCB SATB1 CD47 H6PD MXI1 ABHD4 FOSL2 ACE HBP1 ALAS2 BCL2A1 EZR DNAJB1 RHOB TGFBI IL15RA SLC15A1 SPSB1 RBM24 GMDS GRIK2 SRI
SLC6A3 GCH1 OXT MYBL2 LDHB AQP1 SMPD1 IFI30 CLCN3 EIF1 ETFB CDA ACSL6 AHR SESN2 LYN CDCA8 EIF5A LHX2 AQP2 KCNK2 CRYAA TBC1D4 NDUFS5 ITGAM
GSTO1 GRN SLC30A1 ACTN1 SERINC3 KLHL24 HMGA1 HTR2C MMP12 TPM1 UGT1A9 YWHAE PPIA PELO TRIB1 GLDC DCK YWHAQ KRT7 LSP1 MAP2K6 PTGS1 NR1H4 MT-CO1 APOE
IL15 FHL2 PYGL MOK SLC28A1 GFAP HSD17B4 JAK1 DPP4 GRPEL1 XRCC4 PRDX2 FUCA1 ITGAV CCL7 DRD1 GSTA2 DCXR SLCO2A1 PRKACB CD8A LOXL1 SORL1 ZBTB20 NEK2
SLC1A5 USP36 PPP1R2 NT5C2 H2BC4 BCHE TPI1 CYP19A1 MGLL BAMBI NR4A1 SELE SELP PPP3CA MCM7 RACGAP1 APEH RGS10 IFI6 RAB20 CDK6 ACOX2 TPD52 CAMK4 TAFA5
AIF1L CCL20 PER1 LBP UGT1A3 CD24 CALD1 FMO2 TTR SIRT1 MBNL1 HINT1 PLK2 DMD KIF23 AOX1 FADS2 EHHADH PLSCR1 MELK BACH1 TUBA4A FBN1 ADA ACP5
GATA4 SNRNP25 RGS20 NTRK2 HNF4A LDHA CCNF CD59 TCF19 NQO2 ADK ELF3 GLUL HES1 BECN1 GAD1 GSN GCG SLC1A2 PENK FKBP1B KCTD12 RRM1 NFKB2 CD53
HMMR COX17 CHAC1 HDC PRKCI PSMA1 EFNB3 CPT2 EIF2A GAST PROCR GUCY1B1 CLDN3 CYLD PDGFRA UGCG ABCC6 EPHX2 SLIT1 UGT1A8 ADRB1 XPC CLIC4 WARS1 COL5A2
TFDP1 SNAI2 KYNU GRIA2 ACTG2 CFB PFKFB3 ETV4 C1R L1CAM DTYMK FGA SLC10A1 MAGEA6 CD83 PSRC1 SERPING1 CHUK FABP4 GNG2 PDCD5 SLC22A9 LMO7 HSPA6 TYROBP
EIF2S1 CDT1 SMOX OSMR ANGPT1 TGM2 MUCL1 CCDC186 PDIA6 ABHD2 SERTAD1 MEOX2 IL17RB PPP2R2B ACADL SERPINF1 ACSL1 HAL ALDOC ACAA2 SLC51A TK2 SIVA1 TNFRSF12A GRIN2B
INHBA CYB5A HTATIP2 MAP2K4 TEK IL3 SLC25A4 ATP7B ABCG1 PLG HDAC4 RIOK3 ARF1 NRG1 BHMT PTK2B ITGA2 SYNCRIP PPP2CA GASK1B FMOD GARS1 EIF3A LGALS8 FCGR2A
GZMA IL16 CD86 SOCS2 FOSB GNAS PGD GRIA3 NR2F2 MAP2K3 HOMER1 SIGMAR1 CLDN1 ACSS2 DSP NASP AGRN CLDN7 HSPB6 DUSP8 TRIM22 BORA MAPK10 AK4 SLPI
PHGDH RBP1 ZBTB24 TBPL1 FOXO3 CHRNB2 ACACB SOCS1 CAMK2A NCF2 S100B GCNT2 GCHFR DBF4 ERBB4 RPL23 SQLE IL1R1 SLC2A2 YBX1 SLC29A3 CREB5 SLC44A1 NEAT1 TNFRSF14
CIDEB KDM4B SCNN1A NPM1 ENO3 PFKP MCM10 NFIB NOS1 BASP1 CDCA7 SLC25A1 DUSP2 ALDH3A1 GAP43 AGTR2 BIK ICAM3 UTP3 HLA-A PIDD1 MAPK4 MFN2 PAIP1 CXADR
RFC5 DDB2 KAT2B HIGD1A GINS1 TRPV1 PPARGC1A JUND LAMB1 EGR3 BLVRB ETS2 WNT5A EZH2 PCDH7 MRE11 RBPMS RPS27L PKIA TRIM28 NPTX2 ZMYND8 CUBN ABCG5 FEN1
RASSF1 DUSP4 BOK SHMT1 HNRNPH1 ASPA NME2 STAT2 SERPINA1 HSPA9 PTPN13 MATN2 MFN1 LRIG1 GNAT1 PLAUR HELLS CKM TGIF1 KLF9 GHR CDC25B GCK BDH1 KMT2A
ITGA5 NES GSTM2 ACTA1 PROM1 RPSA CAPN1 NFATC4 RTKN CD81 LEPR TNFAIP3 CD40 EPOR DST HDAC2 ATP6V1A IRF9 GAS1 PSME1 GSTA3 NFKBIZ NRIP1 SPTBN1 WT1
E2F8 NRF1 GLS CYP24A1 S100A6 EPAS1 CHRNA4 PRKCE GSTA1 KLF2 ALDH6A1 NEFH RBP4 KITLG PKM ZFP36L2 GDPD3 LIMCH1 ARL4C TJP3 SLC39A6 WNK1 SLBP RAI14 UBL3
CCR2 ELOVL6 STYX MYCN DBI EIF5 KIF15 IFIT2 PLIN2 PGR MSH6 PARD3 ABCA5 SARS1 DYNC1H1 FAM107A FRMD4A TPP2 TNFRSF1B OGT ANKRD1 RPS19 ARNT VWF PRKDC
SOX4 IFIT1 AMFR SENP6 RBM17 TRIM38 CSTA HMGN3 INA DDR2 HEBP2 POLD4 GRB10 TST CAPG PLK4 CXCL11 B2M EREG SDC4 LGALS1 FBP1 GAL LIPC GTSE1
MT1G NR2F1 RBBP4 PDPN CBX3 FXYD3 TIPIN PON1 XAF1 YARS1 MEX3B GABARAPL1 RAB8A IL27RA CRTAP ZNRF1 TTL HLA-DRA BCL6 GRIA1 TRMT44 PRDX1 FKBP1A EEF1G BARD1
SLC16A3 GH1 CENPF TANK TPMT H1-10 BST2 EEF2 EPHA2 ITGB5 PAWR POLA1 MYH10 SPHK1 BDKRB2 DSE PHLDA1 SLC6A20 HDAC9 CHFR IDI1 ACADSB VEGFC TSC22D1 DUSP14
P4HA2 PSMB1 ERCC2 MCAM KRT5 CRABP2 BAG1 CYP27B1 UBE2I RPS6KA3 FABP2 HHEX IL13 F2R TPM3 GJB2 LPAR1 ADH4 TSPAN13 SLC25A37 RPL5 PTGES3 SLC16A1 PRKAB1 RRAS
CLGN PPM1B PPM1A TSPAN8 DOK4 DUSP5 NR4A2 CKS1B ADAM17 ACADVL CSNK2A1 CD69 POSTN AKR1A1 GDNF KCNK1 FLNC TRIB2 OXCT1 RPS6KA2 ARHGEF7 SRSF3 CYC1 SLC2A4 HSD17B7
NFIA METRN ARPP21 SH3BGRL3 CAPN6 NR1D1 ACO1 RAB17 UPK3A BBOX1 SLC13A2 MMUT DPYSL4 STX3 NFE2L1 SEMA3C GBP1 NHERF1 NAP1L1 SLC22A4 TPX2 VIP PER2 FGFR3 JAG1
MCM3 SOCS3 EPRS1 EIF1AX GTPBP4 SNRPA1 TRIAP1 HNF1B H1-2 MIR22HG NEDD4L NUCLEOLIN GART COTL1 CACYBP CDC42 GUSB F2RL1 SMAD4 PML PDK1 COMT MT3 DRAP1 SERPINB9
CXCR1 BIN1 ALDH18A1 MAPK13 ASL SP3 CA12 FSCN1 COL8A1 GLI1 PRKCSH ATOSA IL12RB2 DEPTOR CD2AP RPL6 CEBPG PLOD2 XPA ARHGDIA COL6A3 EDNRA MAP3K5 BRCA2 CES1
FANCI SLC46A1 PPIB DHRS2 CXCL9 RET LRG1 MEF2A MCM5 DDIT4L E2F3 PF4 LIG1 MAP3K8 AKR1B1 SERPINA5 SLC27A3 NIPSNAP1 PPP5C RGL1 RRAGD SOCS5 UBE2J1 ACO2 LIMK2
DNAJA1 FABP5 AKR1C2 NR1D2 ADIPOR2 SLCO2B1 GPD1 DBP CYB5R3 SPC25 GLIPR1 LY96 PDHB SYNE1 CRIP1 CRIP2 CARS1 SLCO4A1 COA7 CBLN1 ZNF232 SRD5A1 CDKN2B GYG2 GSTT1
CDCA3 IDH2 FGG NFKBIE OTC FNDC4 SAMHD1 RNF19B ATP5ME QSOX1 EIF4G3 RFTN1 LMO4 NAB2 HAAO MED13L SUB1 MARS1 MSH3 GM2A FGF1 DUT MAFF HSPH1 LPIN1
MYH6 ANXA3 CXCL5 TSPO SORBS1 STAT5B DBN1 DAP CCNL1 HEY1 SUCLG1 WNT4 VCL NDRG2 REG3A RNF113A ZNF473 C1QTNF3 ITGB7 SEC14L1 RGS17 CLN8 CD3G NMU MLLT3
MOCOS MAOB RORA POU5F1 AZIN1 CHI3L1 SLC13A3 FSTL1 CHAF1A GSTA5 ZWINT SLC27A2 ETS1 NT5E CD40LG IRF7 ACSL3 CRKL ATP5F1C NMI WDR26 RETREG1 JDP2 PALM2AKAP2 RBBP7
CLIP4 GPM6B VASN HMG20B HSD3B2 SLC23A2 RAD51C COL12A1 AMACR MSN CELF2 PGRMC1 PDPK1 MRM2 RBM34 HDGFL3 SYNGR2 MAD2L2 AMMECR1L CDC42SE2 RNF152 PLCXD1 SYT13 PNLIPRP2 GPR39
NCOA1 COX5A ISYNA1 LAMC1 SLCO1B3 PTPRD EIF4A2 F8 HBB REV3L BPTF COL15A1 FCGRT GRB7 CREBRF DUSP3 FOXM1 ZFAND2A EIF4EBP2 PRDX3 IGFBP6 ADD1 PDK2 CTSK PRKACA
SNAI1 ANG SPON2 BMP7 EIF4A1 GOT2 FKBP4 ACTR1A CLCN4 NCBP1 GDF11 FAM111A RHO TUBB4B BCKDHA INPP1 P2RX2 ABTB2 NDUFS8 PBK RGN ERRFI1 TPD52L1 USP18 BCL2L2
MYLIP ANXA6 TDO2 SSTR2 FOXA1 UMPS SIK1 INKA2 CTSS CBR3 TCF4
